# negative regulation of protein localization to mitochondrion

Organism: Bos taurus
Source: Gene Ontology annotations
Aspect: biological process
Evidence codes: IEA electronic annotation

Any process that stops, prevents or reduces the frequency, rate or extent of protein localization to mitochondrion.

Genes annotated directly (2):
- LRRK2 (leucine rich repeat kinase 2): involved in, IEA
- SIAH3 (siah E3 ubiquitin protein ligase family member 3): involved in, IEA

Identifier: GO:1903748
Parent terms: is a regulation of protein localization to mitochondrion; is a negative regulation of protein localization
Regulates: negatively regulates protein localization to mitochondrion
